mmu-miR-467e-5p
Mus musculus, RegNetwork

Targets (222):
Dtwd1, Rgs7, Dnajc5b, Vamp4, Bola3, Zdhhc13, Fgfr2, Zfp68, Mup1, Ube2r2, Gm11426, Ttc3, Myo1b, Naa16, Map3k10, Kcnh5, Mup3, Ark2n, Ncor1, D730002M21Rik, Ahr, Fam120c, Cavin3, Atp5mj, Akr1b1,
Mup20, Chl1, Sat1, Gucy1a2, Cfap52, Glipr1l2, Srsf10, Foxf2, Ktn1, Cdh11, Klhdc8b, Cad, Zeb2, Zgpat, Zfp37, Hycc1, Nefm, Cdc27, Acsl3, Ndufa6, Clasp1, Vim, Rab11a, Purg, Asb11,
Dcaf6, Ssbp1, Enpp5, Chmp4b, Dnajb3, Cdc16, Uchl5, Morc4, Eif5, Rfx3, Klhl6, Mup2, Orai1, Hspa2, Cd200r1, Cspg5, Spen, Fryl, Zc3h15, C87436, Epha2, Pik3c2a, Senp7, AK129341, Tcf21,
Dock7, Wbp2nl, Nell1, Ankhd1, Cnn3, Carmil1, Mbd1, Ccm2, Osbpl5, Ptger3, Pclaf, Snx5, Ppfia1, Atl2, Fabp5, Mettl9, Eomes, Alkbh3, Caprin2, Slc35f4, Hnrnpll, Senp5, Rwdd2a, Chic2, Bloc1s5,
Pawr, Phactr3, Sparcl1, Rnmt, Magee1, Slc35a3, Mup5, Cul1, Cox8c, Hoatz, Atp1b1, Ewsr1, Agmo, Hmbox1, Dleu7, A830018L16Rik, Cnga2, Pde3a, Oxct1, Pnrc1, Anxa10, Yy1, Hormad1, Cat, Rttn,
Calcrl, Myot, Tbc1d10c, Thsd7a, Cadps2, Wsb1, Med8, Stoml1, Lhx4, Rbms3, Kcnip1, Stx7, Rbfox2, Dnajc25, Spdl1, Odc1, Jmjd1c, Dlg2, Hspb1, Barx1, Diaph2, Bcar3, Uevld, Arpp21, Gyg1,
Cyria, Creb3, Lrrc3b, Srgap2, Fam241a, Cxcr4, Nrxn3, Ppargc1a, Supt20, D630008O14Rik, Acaa2, Sorbs2, Dnase2b, Elapor1, Brd10, Gbx2, Lmo1, Tmcc1, BC088983, Nup58, Kcnj6, Gpcpd1, Pitpnb, Pcdh15, Ddhd1,
Asic5, Tmem106c, Slc12a1, Ptp4a1, Pdgfd, Grina, Fam13b, Rtn1, Slc17a5, Tmf1, Efcab14, Cep55, Rprd2, Snrk, Armc1, Casd1, Htra1, Gsx2, Pla2g4a, Il33, Gtse1, Cep295, Hdgf, Syf2, Gsg1l,
Ralgps1, Lrrc4c, Usp8, Wapl, Irf2bp2, Cilk1, Ppip5k2, Stag2, Timm10, Gnrhr, Eaf1, 4930579F01Rik, Glrp1, Msh6, Igf1r, Herc1, Mast1, Slc35b1, Snca, Avpr1a, Slc4a1ap, Pnn
